STAT5 Activation Downstream Of FLT3 ITD Mutants R-HSA-9702518
Homo sapiens, Enrichr library Reactome 2022

Set type: genes taking part in a curated pathway
Resource: https://reactome.org/download-data

Genes (10):
- BCL2L1 (BCL2 like 1)
- CDKN1A (cyclin dependent kinase inhibitor 1A)
- FLT3 (fms related receptor tyrosine kinase 3)
- GAB2 (GRB2 associated binding protein 2)
- GRB2 (growth factor receptor bound protein 2)
- LONP1 (lon peptidase 1, mitochondrial)
- NOX4 (NADPH oxidase 4)
- PTPN11 (protein tyrosine phosphatase non-receptor type 11)
- STAT5A (signal transducer and activator of transcription 5A)
- STAT5B (signal transducer and activator of transcription 5B)
